# PMC4693471 F2

Organism: Homo sapiens
Source: Enrichr library PFOCR Pathways 2023
Set type: genes read from a pathway figure of a published paper
Resource: https://pfocr.wikipathways.org/

Genes (66):
- VAMP2 (vesicle associated membrane protein 2)
- SYP (synaptophysin)
- GAS1 (growth arrest specific 1)
- FOXG1 (forkhead box G1)
- ANKRD12 (ankyrin repeat domain 12)
- TBX20 (T-box transcription factor 20)
- ABTB3 (ankyrin repeat and BTB domain containing 3)
- NSD1 (nuclear receptor binding SET domain protein 1)
- ATXN7 (ataxin 7)
- TEX14 (testis expressed 14, intercellular bridge forming factor)
- GABPB2 (GA binding protein transcription factor subunit beta 2)
- ELF4 (E74 like ETS transcription factor 4)
- USF1 (upstream transcription factor 1)
- BOC (BOC cell adhesion associated, oncogene regulated)
- MYCBP2 (MYC binding protein 2)
- RTN4 (reticulon 4)
- TANC2 (tetratricopeptide repeat, ankyrin repeat and coiled-coil containing 2)
- MED12 (mediator complex subunit 12)
- YAF2 (YY1 associated factor 2)
- WNT3 (Wnt family member 3)
- ATOH1 (atonal bHLH transcription factor 1)
- CPLX2 (complexin 2)
- BDNF (brain derived neurotrophic factor)
- RAI14 (retinoic acid induced 14)
- PTK2 (protein tyrosine kinase 2)
- SATB2 (SATB homeobox 2)
- NFKBIZ (NFKB inhibitor zeta)
- SIX3 (SIX homeobox 3)
- AGAP2 (ArfGAP with GTPase domain, ankyrin repeat and PH domain 2)
- ASB1 (ankyrin repeat and SOCS box containing 1)
- STXBP1 (syntaxin binding protein 1)
- HNF4A (hepatocyte nuclear factor 4 alpha)
- PPARGC1B (PPARG coactivator 1 beta)
- ZDHHC17 (zDHHC palmitoyltransferase 17)
- NRN1 (neuritin 1)
- NTF3 (neurotrophin 3)
- CELSR3 (cadherin EGF LAG seven-pass G-type receptor 3)
- TEAD3 (TEA domain transcription factor 3)
- CDH4 (cadherin 4)
- ABLIM3 (actin binding LIM protein family member 3)
- HMGB1 (high mobility group box 1)
- ANK3 (ankyrin 3)
- WNT11 (Wnt family member 11)
- SLIT3 (slit guidance ligand 3)
- SEMA4F (ssemaphorin 4F)
- TRANK1 (tetratricopeptide repeat and ankyrin repeat containing 1)
- MSX1 (msh homeobox 1)
- NUMBL (NUMB like endocytic adaptor protein)
- SNAP25 (synaptosome associated protein 25)
- NOTCH1 (notch receptor 1)
- DGKZ (diacylglycerol kinase zeta)
- NOTCH2 (notch receptor 2)
- BCL2 (BCL2 apoptosis regulator)
- CXCR4 (C-X-C motif chemokine receptor 4)
- MAML2 (mastermind like transcriptional coactivator 2)
- LEF1 (lymphoid enhancer binding factor 1)
- WNT7A (Wnt family member 7A)
- MAF (MAF bZIP transcription factor)
- NR4A2 (nuclear receptor subfamily 4 group A member 2)
- NTN1 (netrin 1)
- DCX (doublecortin)
- SHANK3 (SH3 and multiple ankyrin repeat domains 3)
- MTA2 (metastasis associated 1 family member 2)
- WNT7B (Wnt family member 7B)
- WNT1 (Wnt family member 1)
- ALCAM (activated leukocyte cell adhesion molecule)

Study: PMC4693471
